H3K36me3 SK-N-SH hg19
Homo sapiens, Enrichr library ENCODE Histone Modifications 2015

Set type: genes marked by a histone modification in a cell type, from ChIP-seq
Resource: http://genome.ucsc.edu/ENCODE/downloads.html

Genes (707):
AARS2, ABHD11, ACTB, ACTG1, ADAMTS13, ADAMTS9, ADAMTS9-AS2, AGER, AKR1A1, ALDOC, ALYREF, ANAPC11, ANAPC2, ANKRD30BL, AOC2, APEX1, ARF6, ARHGAP35, ATF4, ATF5, ATP5ME, ATXN7L3B, AURKAP1, B4GALT2, B9D1,
BAP1, BICDL3P, C11orf68, C11orf96, C18orf32, C19orf25, C3orf18, C8orf33, C9orf43, CACNG7, CALR, CBR1, CBX2, CCDC144NL, CCDC71, CCNL2, CD68, CDC20, CDK9, CDKN2AIP, CENPB, CEP41, CFAP141, CFAP57, CFL1,
CHD4, CHML, CHMP2A, CIAO2B, CIRBP, CIRBP-AS1, CLASRP, CNPPD1, CNTF, COX5B, COX7C, CPT1B, CPXM1, CREBZF, CROCCP2, CSAD, CSKMT, CSTF2T, CYC1, CYCSP52, CYP26A1, CYP26B1, CYTH2, DDAH2, DDI2,
DDIT4, DDX56, DECR2, DKFZP586I1420, DKK1, DMAC2, DNAJB14, DNPEP, DNTTIP2, DPM3, DQX1, DRAP1, DUS2, DVL2, DYRK1B, EBLN2, EEF1A1, EEF2, EGR1, EIF1, EIF4A1, EIF4A2, EIF4G2, EIF5, ELMO3,
EXOC7, EXOSC3, EXOSC4, FADD, FAM174C, FAM222A, FAM32A, FAU, FBRS, FBXO22-AS1, FBXO6, FCER1G, FKBP11, FOXO3B, FOXRED1, FSCN3, FTL, FUS, FZD7, GABARAP, GARIN5A, GATA2, GCAT, GDPD2, GFOD3P,
GIGYF1, GLB1L, GMPPB, GNG8, GNL3, GPAA1, GPC2, GPN2, GPR21, GPS2, GRAMD2A, GSDMB, GSTO2, GSTP1, GTF2F1, GUK1, H3-3B, HAND2, HAND2-AS1, HCCS, HEATR1, HECTD3, HILPDA, HK3, HMGN2P46,
HNRNPA1, HNRNPA1P10, HSCB, HSP90AB4P, HSPA8, IGSF9B, IMP4, INE1, IRF2BP1, IRF2BP2, ITGA10, ITGB1BP2, KAT14, KAT5, KBTBD4, KBTBD7, KDM6B, KIAA0930, KIF4A, KLHDC4, KRABD2, KRT10-AS1, KRTCAP3, LAG3, LCOR,
LENG9, LIAS, LINC00273, LOC100130581, LOC100130705, LOC100289511, LOC100505624, LOC100505815, LOC100506548, LOC100506939, LOC100630918, LOC100653515, LOC144438, LOC148413, LOC221442, LOC284801, LOC285456, LOC388796, LOC389765, LOC401320, LOC646862, LOC729799, LRFN1, LTB4R2, LYSET,
MAB21L1, MAF1, MAPK7, MARCKSL1, MARVELD2, MAT2A, MCCD1, MCL1, MDK, MED18, MED22, MFAP4, MFSD11, MGAT5, MGC16142, MGC16275, MIEN1, MIR101-1, MIR106B, MIR1224, MIR1236, MIR1237, MIR1238, MIR1248, MIR125A,
MIR1291, MIR1292, MIR1301, MIR1306, MIR138-1, MIR141, MIR143, MIR144, MIR145, MIR1539, MIR17, MIR18A, MIR198, MIR19A, MIR19B1, MIR200C, MIR20A, MIR22, MIR25, MIR26A2, MIR26B, MIR2861, MIR3064, MIR3124, MIR3125,
MIR3126, MIR324, MIR330, MIR339, MIR34A, MIR3605, MIR3614, MIR3620, MIR3648-1, MIR3654, MIR3658, MIR3671, MIR3687, MIR3940, MIR3944, MIR3960, MIR4263, MIR4273, MIR4426, MIR4458, MIR4482, MIR4517, MIR451A, MIR451B, MIR4531,
MIR4639, MIR4647, MIR4649, MIR4653, MIR4657, MIR4658, MIR4667, MIR4672, MIR4685, MIR4700, MIR4701, MIR4712, MIR4721, MIR4728, MIR4730, MIR4732, MIR4743, MIR4745, MIR4800, MIR5047, MIR558, MIR590, MIR636, MIR663A, MIR663B,
MIR664A, MIR671, MIR7-1, MIR92A1, MIR93, MIR939, MIR99B, MIRLET7A1, MIRLET7D, MIRLET7E, MIRLET7F1, MKRN3, MLF2, MLLT10P1, MOAP1, MORN1, MPI, MRPL17, MRPL20, MRPL36, MRPL49, MRPL50, MRPL53, MRPL9, MRPS26,
MSH4, MYBBP1A, MYO1G, NAA20, NAXE, NBPF15, NDUFA5, NDUFA7, NDUFB10, NDUFS3, NFKBIA, NGDN, NGLY1, NIT1, NKIRAS1, NLGN2, NLK, NME6, NOL6, NOP10, NOXRED1, NPPA-AS1, NRF1, NUBP2, NUCLEOLIN,
OAZ3, OSBPL7, OSGEP, OVCA2, OXA1L, OXSM, PATZ1, PBRM1, PBX3, PCBP1, PCBP1-AS1, PCDHGA11, PCDHGB8P, PDCD2, PDZD11, PFDN2, PHF23, PHF7, PHOX2A, PIGK, PIP4K2B, PLGRKT, PLK2, PNRC1, POLE3,
POLR2H, POMGNT1, POP7, PPAN, PPAN-P2RY11, PPDPF, PPIA, PPIF, PPIL6, PPP1R15A, PPP1R35, PRDX2, PSMB4, PSMB5, PSMB6, PSMC3, PSMC4, PTP4A3, PTPRCAP, PURB, RACK1, RBM15B, RBM3, RBP1, RER1,
RGS16, RGS2, RIC8A, RING1, RIPK1, RNF144A, RPL10, RPL10A, RPL11, RPL13, RPL13A, RPL13AP5, RPL14, RPL15, RPL18A, RPL19, RPL23, RPL23AP32, RPL26, RPL28, RPL29, RPL32, RPL34, RPL35, RPL36A,
RPL36A-HNRNPH2, RPL37, RPL37A, RPL38, RPL7A, RPL8, RPL9, RPLP2, RPP25L, RPS10, RPS10-NUDT3, RPS11, RPS12, RPS13, RPS14, RPS16, RPS19, RPS2, RPS20, RPS21, RPS28, RPS3, RPS4X, RPS5, RPS7,
RPS8, RPS9, RPSA, SAMD1, SCARNA12, SCARNA15, SCARNA16, SCARNA27, SCARNA9L, SEPHS2, SERBP1, SETX, SF3B4, SFPQ, SH3BP5L, SLC25A5-AS1, SLC35B2, SLC38A2, SLC3A2, SLC50A1, SLMAP, SNAPC5, SNHG1, SNHG15, SNHG7,
SNHG8, SNHG9, SNORA10, SNORA11, SNORA13, SNORA17A, SNORA17B, SNORA21, SNORA24, SNORA28, SNORA2C, SNORA31, SNORA33, SNORA36A, SNORA36B, SNORA3A, SNORA3B, SNORA4, SNORA48, SNORA51, SNORA52, SNORA53, SNORA55, SNORA56, SNORA57,
SNORA5A, SNORA5B, SNORA5C, SNORA6, SNORA60, SNORA62, SNORA63, SNORA64, SNORA66, SNORA67, SNORA68, SNORA69, SNORA70, SNORA71A, SNORA71B, SNORA71C, SNORA71D, SNORA71E, SNORA74A, SNORA75, SNORA77, SNORA78, SNORA7A, SNORA7B, SNORA81,
SNORA9, SNORD10, SNORD100, SNORD101, SNORD103B, SNORD105, SNORD105B, SNORD110, SNORD117, SNORD119, SNORD12, SNORD121B, SNORD124, SNORD12B, SNORD12C, SNORD138, SNORD139, SNORD15A, SNORD15B, SNORD19, SNORD1A, SNORD1B, SNORD2, SNORD20, SNORD21,
SNORD22, SNORD23, SNORD24, SNORD25, SNORD26, SNORD27, SNORD28, SNORD29, SNORD30, SNORD31, SNORD32A, SNORD33, SNORD34, SNORD35A, SNORD35B, SNORD36A, SNORD36B, SNORD36C, SNORD37, SNORD38A, SNORD38B, SNORD42A, SNORD42B, SNORD43, SNORD44,
SNORD45B, SNORD46, SNORD49A, SNORD4A, SNORD4B, SNORD50A, SNORD50B, SNORD52, SNORD54, SNORD55, SNORD56, SNORD57, SNORD58A, SNORD58B, SNORD58C, SNORD60, SNORD65, SNORD68, SNORD69, SNORD72, SNORD73A, SNORD78, SNORD79, SNORD80, SNORD82,
SNORD83A, SNORD83B, SNORD86, SNORD88A, SNORD88B, SNORD88C, SNORD91A, SNORD95, SNORD96A, SNORD97, SNX16, SOCS3, SOX4, SP1, SPACA6, SPMIP6, SPRED3, SPRYD4, SPSB3, SRPRA, SRSF1, SRSF2, SRSF5, SRSF6, SSNA1,
STK16, STUB1, SYCE1L, SYDE1, TAF7, TARDBP, TEX22, TMED10P1, TMED4, TMED9, TMEM141, TMEM18, TRAF7, TRAPPC14, TRIM28, TSPYL5, TSSC4, TSTD1, TTYH2, TUBA1B, TUBB4B, TUFM, TUSC2, TWIST1, TXNIP,
TYRO3P, UBA52, UBB, UBC, UBE2S, UBXN1, UCN, UFSP1, UNC13D, USF2, USP21, UTP14C, VAMP2, WDR97, ZBED10P, ZBED6, ZBTB20-AS1, ZBTB39, ZC3HAV1L, ZFP28, ZMAT2, ZNF117, ZNF12, ZNF134, ZNF141,
ZNF181, ZNF189, ZNF217, ZNF268, ZNF281, ZNF287, ZNF300, ZNF302, ZNF32, ZNF34, ZNF354C, ZNF439, ZNF496, ZNF500, ZNF513, ZNF550, ZNF551, ZNF558, ZNF577, ZNF581, ZNF595, ZNF608, ZNF609, ZNF627, ZNF718,
ZNF740, ZNF768, ZNF772, ZNF776, ZNF879, ZSCAN25, ZYX
